# ENZYME INHIBITOR

Organism: Homo sapiens
Source: Harmonizome dataset DGIdb Drug Targets 2026
Set type: drug
Association: protein-drug associations by data aggregation and curation
Measurement: association by data aggregation

Genes (12):
- UTRN (utrophin)
- SMOX (spermine oxidase)
- ADCYAP1 (adenylate cyclase activating polypeptide 1)
- MTR (5-methyltetrahydrofolate-homocysteine methyltransferase)
- SHBG (sex hormone binding globulin)
- TAT (tyrosine aminotransferase)
- ITGB2 (integrin subunit beta 2)
- IL6 (interleukin 6)
- BIRC5 (baculoviral IAP repeat containing 5)
- ACE (angiotensin I converting enzyme)
- NOS1 (nitric oxide synthase 1)
- SMAD3 (SMAD family member 3)

Link: https://dgidb.org/results?searchType=drug&searchTerms=ENZYME INHIBITOR
